Organism: Homo sapiens
Source: miEAA, NPInter precursor

microRNAs (3):
hsa-mir-150 hsa-mir-30c-1 hsa-mir-411

microRNA set: NONHSAG034303
